Organism: Homo sapiens
Source: Enrichr library Rummagene signatures
Set type: gene sets mined from supplementary tables of open-access papers
Resource: https://rummagene.com/

Labelled up (24):
LOXL2, DNMT3B, LAMC2, CAMK2N2, CA9, SNX10, IL11, HSD17B6, HOXC9, MYBL2, MMP11, DPF1, HOXC6, MFAP2, COL4A1, GJC1, ARTN, HOXC8, COL10A1, GPRIN1, SERPINH1, HOXA10, GRIN2D, FZD2

Gene list: PMC6043529-41598 2018 Article 28957.nxml--Top 25 Up-Regulated mRNAs
Study: PMC6043529
